GO Molecular Function Annotations 2015
Organism: Homo sapiens
Source: Harmonizome

CER1, DAND5, GREM1, NODAL, SHH (morphogen activity; Acts as a trigger for a pattern specification process when present at a specific concentration within a gradient. (Gene Ontology, GO_0016015))
CPEB3, DAZAP1, DDX3X, EPRS1 (rna stem-loop binding; Interacting selectively and non-covalently with a stem-loop in an RNA molecule. An RNA stem-loop is a secondary RNA structure consisting of a double-stranded RNA (dsRNA) stem and a terminal loop. (Gene Ontology, GO_0035613))
MSH2, MSH6 (single thymine insertion binding; Interacting selectively and non-covalently with double-stranded DNA containing a single thymine insertion or a deletion that results in an unpaired thymine. (Gene Ontology, GO_0032143))
AMELX, APOE, BGLAP, STATH (hydroxyapatite binding; Interacting selectively and non-covalently with hydroxyapatite, the calcium phosphate mineral of formula Ca10(PO4)6(OH)2 found both in rocks of nonorganic origin and as a component of bone and dentin. (Gene Ontology, GO_0046848))
PTPMT1 (phosphatidylglycerophosphatase activity; Catalysis of the reaction: phosphatidylglycerophosphate + H2O = phosphatidylglycerol + phosphate. (Gene Ontology, GO_0008962))
RIMKLA, RIMKLB (n-acetyl-l-aspartate-l-glutamate ligase activity; Catalysis of the reaction: ATP + N-acetyl-L-aspartate + L-glutamate = ADP + phosphate + N-acetylaspartyl-glutamate. (Gene Ontology, GO_0072590))
MGAT4A, MGAT4B, MGAT4C (alpha-1,3-mannosylglycoprotein 4-beta-n-acetylglucosaminyltransferase activity; Catalysis of the reaction: UDP-N-acetyl-D-glucosamine + (N-acetyl-beta-D-glucosaminyl-1,2)-alpha-D-mannosyl-1,3-(beta-N-acetyl-D-glucosaminyl-1,2-alpha-D-mannosyl-1,6)-beta-D-mannosyl-R = UDP + N-acetyl-beta-D-glucosaminyl-1,4-(N-acetyl-D-glucosaminyl-1,2)-alpha-D-mannosyl-1,3-(beta-N-acetyl-D-glucosaminyl-1,2-alpha-D-mannosyl-1,6)-beta-D-mannosyl-R. (Gene Ontology, GO_0008454))
CYP11B2 (corticosterone 18-monooxygenase activity; Catalysis of the reaction: corticosterone + reduced adrenal ferredoxin + O2 = 18-hydroxycorticosterone + oxidized adrenal ferredoxin + H2O. (Gene Ontology, GO_0047783))
CD36 (lipoteichoic acid receptor activity; Combining with lipoteichoic acid and transmitting the signal to initiate a change in cell activity. (Gene Ontology, GO_0070892))
DSE (chondroitin-glucuronate 5-epimerase activity; Catalysis of the reaction: chondroitin D-glucuronate = dermatan L-iduronate. (Gene Ontology, GO_0047757))
SIAE (short-chain carboxylesterase activity; Catalysis of the reaction: a carboxylic ester + H2O = an alcohol + a carboxylic anion, where the carboxylic chain has 8 or fewer carbon atoms. (Gene Ontology, GO_0034338))
OPRD1 (enkephalin receptor activity; Combining with an enkephalin, and transmitting the signal across the membrane by activating an associated G-protein. A enkephalin is a pentapeptide (Tyr-Gly-Gly-Phe-Met or Tyr-Gly-Gly-Phe-Leu) involved in regulating nociception in the body. (Gene Ontology, GO_0038046))
DBH (dopamine beta-monooxygenase activity; Catalysis of the reaction: L-ascorbate + dopamine + O(2) = (R)-noradrenaline + dehydroascorbate + H(2)O. (Gene Ontology, GO_0004500))
SUOX (sulfite oxidase activity; Catalysis of the reaction: H(2)O + O(2) + sulfite = H(2)O(2) + H(+) + sulfate. (Gene Ontology, GO_0008482))
GCK, HK1, HK2, HK3, HKDC1 (glucokinase activity; Catalysis of the reaction: ATP + D-glucose = ADP + D-glucose-6-phosphate. (Gene Ontology, GO_0004340))
SIRT5 (protein-malonyllysine demalonylase activity; Catalysis of the reaction: protein-malonyllysine + H2O => protein-lysine + malonate. This reaction is the removal of a malonyl group (CO-CH2-CO) from a malonylated lysine residue of a protein or peptide. (Gene Ontology, GO_0036054))
ASPG, ASRGL1 (asparaginase activity; Catalysis of the reaction: L-asparagine + H2O = L-aspartate + NH3. (Gene Ontology, GO_0004067))
DERA (deoxyribose-phosphate aldolase activity; Catalysis of the reaction: 2-deoxy-D-ribose 5-phosphate = D-glyceraldehyde 3-phosphate + acetaldehyde. (Gene Ontology, GO_0004139))
MOCS3 (molybdopterin-synthase sulfurtransferase activity; Catalysis of the reaction: [Molybdopterin-synthase sulfur-carrier protein]-Gly-Gly-AMP + [cysteine desulfurase]-S-sulfanyl-L-cysteine <=> AMP [molybdopterin-synthase sulfur-carrier protein]-Gly-NH-CH(2)-C(O)SH + cysteine desulfurase. (Gene Ontology, GO_0061604))
UGCG (ceramide glucosyltransferase activity; Catalysis of the reaction: UDP-glucose + N-acylsphingosine = UDP + D-glucosyl-N-acylsphingosine. (Gene Ontology, GO_0008120))
CYP24A1 (1-alpha,25-dihydroxyvitamin d3 24-hydroxylase activity; Catalysis of the hydroxylation of C-24 of 1-alpha,25-hydroxycholecalciferol (25-hydroxyvitamin D3; calcitriol). (Gene Ontology, GO_0030342))
FNTA (protein farnesyltransferase activity; Catalysis of the reaction: farnesyl diphosphate + protein-cysteine = S-farnesyl protein + diphosphate. (Gene Ontology, GO_0004660))
MTR (5-methyltetrahydrofolate-dependent methyltransferase activity; Catalysis of the transfer of a methyl group to an acceptor molecule; dependent on the presence of 5-methyltetrahydrofolate. (Gene Ontology, GO_0042084))
MTR (methionine synthase activity; Catalysis of the reaction: (6S)-5-methyl-5,6,7,8-tetrahydrofolate + L-homocysteine = (6S)-5,6,7,8-tetrahydrofolate + L-methionine. (Gene Ontology, GO_0008705))
GLO1 (lactoylglutathione lyase activity; Catalysis of the reaction: (R)-S-lactoylglutathione = glutathione + methylglyoxal. (Gene Ontology, GO_0004462))
SLC6A5, SLC6A9 (glycine:sodium symporter activity; Catalysis of the transfer of a solute or solutes from one side of a membrane to the other according to the reaction: glycine(out) + Na+(out) = glycine(in) + Na+(in). (Gene Ontology, GO_0015375))
ENPP2 (alkylglycerophosphoethanolamine phosphodiesterase activity; Catalysis of the reaction: H2O + 1-alkyl-sn-glycero-3-phosphoethanolamine = ethanolamine + 1-alkyl-sn-glycerol 3-phosphate. (Gene Ontology, GO_0047391))
SLC6A1, SLC6A11, SLC6A12, SLC6A13 (gamma-aminobutyric acid:sodium symporter activity; Catalysis of the transfer of a solute or solutes from one side of a membrane to the other according to the reaction: gamma-aminobutyric acid(out) + Na+(out) = gamma-aminobutyric acid(in) + Na+(in). (Gene Ontology, GO_0005332))
HIBCH (3-hydroxyisobutyryl-coa hydrolase activity; Catalysis of the reaction: 3-hydroxy-2-methylpropanoyl-CoA + H2O = CoA + 3-hydroxy-2-methylpropanoate. (Gene Ontology, GO_0003860))
DDO (aspartate oxidase activity; Catalysis of the reaction: aspartate + O2 = iminosuccinate + hydrogen peroxide. (Gene Ontology, GO_0015922))
